GO term: regulation of translation, ncRNA-mediated
Species: Pseudomonas aeruginosa PAO1
Database: Gene Ontology annotations
Description: Any process, mediated by small non-coding RNAs, that modulates the frequency, rate or extent that mRNAs are effectively translated into protein.
Identifier: GO:0045974
Parent terms: is a regulation of translation
Aspect: biological process
Evidence codes: IBA biological aspect of ancestor; IDA direct assay

Genes annotated directly (1):
- hfq (RNA-binding protein Hfq): involved in, IDA PMID:24945892; IBA
